Organism: Homo sapiens
Source: Harmonizome dataset DisGeNET Gene-Disease Associations
Set type: disease
Association: gene-disease associations curated from genetic association studies
Measurement: genetic association by data aggregation from genome-wide association and other genetic association studies

Genes (52):
- BMP5 (bone morphogenetic protein 5)
- MSX2 (msh homeobox 2)
- SMAD1 (SMAD family member 1)
- ASPM (assembly factor for spindle microtubules)
- KDR (kinase insert domain receptor)
- FKBP1A (FKBP prolyl isomerase 1A)
- CD40 (CD40 molecule)
- ASPA (aspartoacylase)
- ROPN1L (rhophilin associated tail protein 1 like)
- CEP43 (centrosomal protein 43)
- MAPK1 (mitogen-activated protein kinase 1)
- APRT (adenine phosphoribosyltransferase)
- MTOR (mechanistic target of rapamycin kinase)
- TNFSF11 (TNF superfamily member 11)
- ATG5 (autophagy related 5)
- ACVR1 (activin A receptor type 1)
- SMAD7 (SMAD family member 7)
- MFAP1 (microfibril associated protein 1)
- BMP4 (bone morphogenetic protein 4)
- CD226 (CD226 molecule)
- NFKB1 (nuclear factor kappa B subunit 1)
- ATM (ATM serine/threonine kinase)
- A1CF (APOBEC1 complementation factor)
- NOG (noggin)
- COMT (catechol-O-methyltransferase)
- ASIP (agouti signaling protein)
- RNF19A (ring finger protein 19A, RBR E3 ubiquitin protein ligase)
- YAP1 (Yes1 associated transcriptional regulator)
- TLR3 (toll like receptor 3)
- CD14 (CD14 molecule)
- C3 (complement C3)
- RARG (retinoic acid receptor gamma)
- SERPINE1 (serpin family E member 1)
- POLDIP2 (DNA polymerase delta interacting protein 2)
- CHTOP (chromatin target of PRMT1)
- AIMP2 (aminoacyl tRNA synthetase complex interacting multifunctional protein 2)
- ASCC1 (activating signal cointegrator 1 complex subunit 1)
- SDC4 (syndecan 4)
- INTS3 (integrator complex subunit 3)
- MAPK14 (mitogen-activated protein kinase 14)
- MAP3K7 (mitogen-activated protein kinase kinase kinase 7)
- CCL5 (C-C motif chemokine ligand 5)
- GPC1 (glypican 1)
- CHRD (chordin)
- ID1 (inhibitor of DNA binding 1)
- ARHGEF7 (Rho guanine nucleotide exchange factor 7)
- ENPP2 (ectonucleotide pyrophosphatase/phosphodiesterase 2)
- CRK (CRK proto-oncogene, adaptor protein)
- MMP1 (matrix metallopeptidase 1)
- AHSA1 (activator of HSP90 ATPase activity 1)
- GRAP2 (GRB2 related adaptor protein 2)
- TAC1 (tachykinin precursor 1)

Gene set: Fibrodysplasia Ossificans Progressiva
.A connective tissue disease that is characterized by progressive ossification of skeletal muscle, fascia, tendons, and ligaments and has_material_basis_in heterozygous mutation in the ACVR1 gene. (Human Disease Ontology, DOID_13374)
Link: https://www.disgenet.org/browser/0/1/0/C0016037
